Relations of Homo sapiens KDM2A in curated interaction databases, through Pathway Commons

KDM2A interacts with ACTR1B (BioGRID) [PMID 26344197]; ARHGEF7 (BioGRID) [PMID 26344197]; ASH2L (IntAct/BioGRID) [PMID 24981860]; ATM (BioGRID) [PMID 25823024]; ATN1 (BioGRID) [PMID 36209140]; BCL6 (IntAct/BioGRID) [PMID 16147992]; BECN1 (BioGRID) [PMID 36209140]; BRD4 (BioGRID) [PMID 32416067]; CALCOCO2 (BioGRID) [PMID 33545068]; CBX1 (IntAct/BioGRID) [PMID 26496610, 35271311]; CBX3 (BioGRID) [PMID 34079125]; CBX4 (IntAct/BioGRID) [PMID 26496610]; CBX5 (BioGRID) [PMID 28816576]; CCND1 (BioGRID) [PMID 33854235]; CENPA (BioGRID) [PMID 34079125]; CGB2 (IntAct/BioGRID) [PMID 28514442, 33961781]; CIT (BioGRID) [PMID 31586073]; CREBBP (BioGRID) [PMID 32238831, 36209140]; CUL3 (BioGRID) [PMID 35563538]; DCAF12 (BioGRID) [PMID 37689310]; DPY30 (IntAct/BioGRID) [PMID 24981860]; E2F1 (BioGRID) [PMID 25029110]; ECH1 (IntAct) [PMID 29426014]; ECPAS (BioGRID) [PMID 20682791]; EED (BioGRID) [PMID 24457600].
KDM2A interacts with ELAVL1 (BioGRID) [PMID 19322201]; ENO1 (IntAct/BioGRID) [PMID 23414517]; EP300 (BioGRID) [PMID 31307234]; ESR1 (BioGRID) [PMID 30118678]; ESR2 (BioGRID) [PMID 29509190]; FBXO32 (IntAct/BioGRID) [PMID 23414517]; FHL3 (BioGRID) [PMID 33961781]; FOS (IntAct/BioGRID) [PMID 20936779]; H1-10 (IntAct/BioGRID) [PMID 24981860]; H1-2 (IntAct/BioGRID) [PMID 24981860]; H2AX (BioGRID) [PMID 28242625, 29662616]; H2BC10 (IntAct/BioGRID) [PMID 25281560, 34079125]; H2BC21 (BioGRID) [PMID 35271311]; H2BC4 (IntAct/BioGRID) [PMID 25281560, 34079125]; H2BC6 (IntAct/BioGRID) [PMID 25281560, 34079125]; H2BC7 (IntAct/BioGRID) [PMID 25281560, 34079125]; H2BC8 (IntAct/BioGRID) [PMID 25281560, 34079125]; H3-3A (BioGRID) [PMID 36089195]; H3-3B (BioGRID) [PMID 36089195]; H3-4 (BioGRID) [PMID 16362057]; H3C1 (BioGRID) [PMID 34079125, 36089195]; H3C10 (BioGRID) [PMID 34079125, 36089195]; H3C11 (BioGRID) [PMID 34079125, 36089195]; H3C12 (BioGRID) [PMID 34079125, 36089195]; H3C13 (BioGRID/HPRD) [PMID 16362057, 21251613].
KDM2A interacts with H3C14 (BioGRID/HPRD) [PMID 16362057, 21251613]; H3C15 (BioGRID/HPRD) [PMID 16362057, 21251613]; H3C2 (BioGRID) [PMID 34079125, 36089195]; H3C3 (BioGRID) [PMID 34079125, 36089195]; H3C4 (BioGRID) [PMID 34079125, 36089195]; H3C6 (BioGRID) [PMID 34079125, 36089195]; H3C7 (BioGRID) [PMID 34079125, 36089195]; H3C8 (BioGRID) [PMID 34079125, 36089195]; H4C1 (IntAct/BioGRID) [PMID 24981860, 30804502]; H4C11 (IntAct/BioGRID) [PMID 24981860, 30804502]; H4C12 (IntAct/BioGRID) [PMID 24981860, 30804502]; H4C13 (IntAct/BioGRID) [PMID 24981860, 30804502]; H4C14 (IntAct/BioGRID) [PMID 24981860, 30804502]; H4C15 (IntAct/BioGRID) [PMID 24981860, 30804502]; H4C16 (IntAct/BioGRID) [PMID 24981860, 30804502]; H4C2 (IntAct/BioGRID) [PMID 24981860, 30804502]; H4C3 (IntAct/BioGRID) [PMID 24981860, 30804502]; H4C4 (IntAct/BioGRID) [PMID 24981860, 30804502]; H4C5 (IntAct/BioGRID) [PMID 24981860, 30804502]; H4C6 (IntAct/BioGRID) [PMID 24981860, 30804502]; H4C8 (IntAct/BioGRID) [PMID 24981860, 30804502]; H4C9 (IntAct/BioGRID) [PMID 24981860, 30804502]; HNRNPL (BioGRID) [PMID 28611215]; HORMAD2 (BioGRID) [PMID 33961781]; JTB (BIND) [PMID 15070733].
KDM2A interacts with KIF20B (IntAct/BioGRID) [PMID 26496610, 36209140]; KLF15 (IntAct) [PMID 35016035]; LMNA (BioGRID) [PMID 34079125]; MACROH2A1 (BioGRID) [PMID 28242625]; MAD2L1 (IntAct/BioGRID) [PMID 24981860, 33961781]; MPG (BioGRID) [PMID 23537643]; MYC (BioGRID) [PMID 29467282, 36424410]; NEDD4 (BioGRID) [PMID 30118678]; NSD2 (BioGRID) [PMID 31248990]; NUP43 (BioGRID) [PMID 37689310]; NUPR1 (BioGRID) [PMID 32780723]; PARP1 (BioGRID) [PMID 34079125]; PCGF1 (BioGRID) [PMID 33961781]; POLR1G (BioGRID) [PMID 34079125]; PPP1R2 (BioGRID) [PMID 26344197]; PSMB3 (BioGRID) [PMID 26344197]; RAB5C (IntAct/BioGRID) [PMID 26496610]; RANGAP1 (BioGRID) [PMID 26344197]; RB1 (BioGRID) [PMID 25029110]; RBBP5 (IntAct/BioGRID) [PMID 24981860, 37689310]; RBPJ (IntAct/BioGRID) [PMID 25609649]; REEP5 (IntAct/BioGRID) [PMID 26496610]; RELA (IntAct/DIP/BioGRID) [PMID 20080798]; RPL7A (IntAct/BioGRID) [PMID 24981860]; RPL8 (IntAct/BioGRID) [PMID 24981860].
KDM2A interacts with RPLP2 (IntAct/BioGRID) [PMID 24981860]; RPRD1A (IntAct/BioGRID) [PMID 24981860]; RTF2 (BioGRID) [PMID 33961781]; SKP1 (BIND/IntAct/BioGRID) [PMID 15070733, 17463251, 24981860, 27705803, 30033217, 33961781]; SLFN11 (BioGRID) [PMID 33536335]; SMAD3 (BIND/IntAct/BioGRID/HPRD) [PMID 15231748]; SMAD7 (BIND/IntAct/BioGRID/HPRD) [PMID 15231748]; SNRNP40 (BioGRID) [PMID 37689310]; STAG2 (BioGRID) [PMID 26344197]; STAU1 (BioGRID) [PMID 36232890]; TP53BP1 (BioGRID) [PMID 29662616]; TRIM25 (BioGRID) [PMID 29117863]; TRIM67 (BioGRID) [PMID 36215168]; UBE2G2 (IntAct/BioGRID) [PMID 21988832]; UBE3A (IntAct) [PMID 29426014]; UHRF2 (BioGRID) [PMID 27114453]; VIRMA (BioGRID) [PMID 29507755]; WDR5 (IntAct/BioGRID) [PMID 24981860]; ZNF330 (BioGRID) [PMID 34079125]; ZNF512B (BIND/IntAct/BioGRID) [PMID 15231748].
KDM2A is in a complex with CUL1 (IntAct) [PMID 10945468, 11961546, 14681455, 15520277, 33234069, 33692209]; RBX1 (IntAct) [PMID 10945468, 11961546, 14681455, 15520277, 33234069, 33692209]; SKP1 (IntAct) [PMID 10945468, 11961546, 14681455, 15520277, 33234069, 33692209].